# Chronic sinusitis

Organism: Homo sapiens
Source: Enrichr library DisGeNET
Set type: genes associated with a disease
Resource: https://www.disgenet.org

Genes (83):
- AGER (advanced glycosylation end-product specific receptor)
- AHR (aryl hydrocarbon receptor)
- AOAH (acyloxyacyl hydrolase)
- BLNK (B cell linker)
- BPIFA1 (BPI fold containing family A member 1)
- CCDC39 (coiled-coil domain 39 molecular ruler complex subunit)
- CCL18 (C-C motif chemokine ligand 18)
- CD180 (CD180 molecule)
- CD1C (CD1c molecule)
- CD79B (CD79b molecule)
- CFTR (CF transmembrane conductance regulator)
- CHI3L1 (chitinase 3 like 1)
- CRLF2 (cytokine receptor like factor 2)
- CXCL6 (C-X-C motif chemokine ligand 6)
- CXCL8 (C-X-C motif chemokine ligand 8)
- CYP11A1 (cytochrome P450 family 11 subfamily A member 1)
- CYP11B1 (cytochrome P450 family 11 subfamily B member 1)
- CYSLTR1 (cysteinyl leukotriene receptor 1)
- CYSLTR2 (cysteinyl leukotriene receptor 2)
- DNAAF19 (dynein axonemal assembly factor 19)
- DNAAF2 (dynein axonemal assembly factor 2)
- DNAI1 (dynein axonemal intermediate chain 1)
- DNAL1 (dynein axonemal light chain 1)
- DRC1 (dynein regulatory complex subunit 1)
- F2RL1 (F2R like trypsin receptor 1)
- HPGDS (hematopoietic prostaglandin D synthase)
- HSD11B1 (hydroxysteroid 11-beta dehydrogenase 1)
- HSD11B2 (hydroxysteroid 11-beta dehydrogenase 2)
- IFNG (interferon gamma)
- IL13 (interleukin 13)
- IL17A (interleukin 17A)
- IL19 (interleukin 19)
- IL25 (interleukin 25)
- IL33 (interleukin 33)
- IL4 (interleukin 4)
- IL5 (interleukin 5)
- IL6 (interleukin 6)
- KNG1 (kininogen 1)
- KRT20 (keratin 20)
- LTB4R2 (leukotriene B4 receptor 2)
- MET (MET proto-oncogene, receptor tyrosine kinase)
- MGP (matrix Gla protein)
- MMP1 (matrix metallopeptidase 1)
- MMP2 (matrix metallopeptidase 2)
- MMP9 (matrix metallopeptidase 9)
- MS4A1 (membrane spanning 4-domains A1)
- MT-CO2 (mitochondrially encoded cytochrome c oxidase II)
- MUC1 (mucin 1, cell surface associated)
- MUC8 (mucin 8)
- MYDGF (myeloid derived growth factor)
- NR3C1 (nuclear receptor subfamily 3 group C member 1)
- ODAD4 (outer dynein arm docking complex subunit 4)
- PLA2G1B (phospholipase A2 group IB)
- PLA2G2D (phospholipase A2 group IID)
- PLB1 (phospholipase B1)
- PLF (Pulmonary function)
- POSTN (periostin)
- PTGDR2 (prostaglandin D2 receptor 2)
- PTGDS (prostaglandin D2 synthase)
- PTGS2 (prostaglandin-endoperoxide synthase 2)
- RPGR (retinitis pigmentosa GTPase regulator)
- RSPH9 (radial spoke head component 9)
- S100B (S100 calcium binding protein B)
- SCGB1A1 (secretoglobin family 1A member 1)
- SCGB3A2 (secretoglobin family 3A member 2)
- SELE (selectin E)
- SIGLEC8 (sialic acid binding Ig like lectin 8)
- SIGLEC9 (sialic acid binding Ig like lectin 9)
- SLC26A4 (solute carrier family 26 member 4)
- SOCS3 (suppressor of cytokine signaling 3)
- SPP1 (secreted phosphoprotein 1)
- TAP1 (transporter 1, ATP binding cassette subfamily B member)
- TAP2 (transporter 2, ATP binding cassette subfamily B member)
- TAPBP (TAP binding protein)
- TAS2R38 (taste 2 receptor member 38)
- TGFA (transforming growth factor alpha)
- TNF (tumor necrosis factor)
- TNFRSF8 (TNF receptor superfamily member 8)
- TNFSF4 (TNF superfamily member 4)
- TRPV3 (transient receptor potential cation channel subfamily V member 3)
- TSLP (thymic stromal lymphopoietin)
- TWIST1 (twist family bHLH transcription factor 1)
- YWHAZ (tyrosine 3-monooxygenase/tryptophan 5-monooxygenase activation protein zeta)
